Organism: Saccharomyces cerevisiae
Source: YeastEnrichr library PPI Hubs BioGRID 2018
Set type: interaction partners of the named gene

Genes (69):
EFB1, MET6, CHC1, GGA2, LHP1, ENT5, GND1, PYC1, ARA2, PEP12, MLS1, SEC13, CLC1, PEP1, THI80, DHH1, VTI1, TDA3, IMA1, GSY2, NOB1, CRM1, SKI8, TRM1, FOX2,
ANK1, APL4, NPL3, AIP1, VPS27, HRR25, NAP1, YJR096W, GLN1, MEK1, STM1, UTP25, RIB2, RRP45, GPP2, SYN8, FAD1, YBL055C, AIM10, MAM33, UBP15, CHS3, IDI1, OYE3, MAL12,
SPT16, BNA5, ERR2, FMP40, MAL32, YOR111W, ELP2, TOM71, PCS60, LAP2, YJL218W, EMI2, ASC1, HBS1, GPH1, ADE17, RBP95, NPT1, ABZ1

Gene set: ENT3
